Organism: Macaca mulatta
Source: Gene Ontology annotations
Aspect: biological process
Evidence codes: IBA biological aspect of ancestor

Genes annotated directly (1):
- BORCS5 (BLOC-1 related complex subunit 5): involved in, IBA

GO term: positive regulation of anterograde synaptic vesicle transport
Any process that activates or increases the frequency, rate or extent of anterograde synaptic vesicle transport.
Identifier: GO:1903744
Synonyms: up regulation of anterograde synaptic vesicle transport; up-regulation of anterograde synaptic vesicle transport; upregulation of anterograde synaptic vesicle transport
Parent terms: is a positive regulation of vesicle transport along microtubule; is a positive regulation of synaptic vesicle transport; is a regulation of anterograde synaptic vesicle transport
Regulates: positively regulates anterograde synaptic vesicle transport
